Gene set: Familial porencephaly
Species: Homo sapiens
Database: Enrichr library Rare Diseases GeneRIF ARCHS4 Predictions
Set type: genes associated with a disease
Resource: https://www.ncbi.nlm.nih.gov/gene/about-generif

Genes (200):
ASGR2, C2orf72, SERPINA3, A2M, PLG, AGFG2, F9, CYP2D6, LAMC1, LRP5, SLC38A3, ALDH4A1, SEC16B, FGA, FGG, HPD, PON1, TF, HRG, APOC1, HPN, SERPINC1, NOTUM, ESM1, PLXND1,
POR, HGD, CFI, SERPINA4, CFH, ASGR1, DPYS, KNG1, SLC22A7, C3, SLCO1B1, UGT1A4, HAO1, AMBP, SERPINA7, SLC2A2, INHBC, GJB1, IGF2, CRYAA, MBL2, LAMB2, RP11-404G16.2, APOM, BPIFB2,
SLC13A5, C4BPA, PROS1, HLF, AFM, ALDOC, RPS6KA3, ITIH2, TMPRSS6, DUSP9, C6, ACSM5, GJA4, F11, AKR1C4, HSD17B6, APOC4-APOC2, PCSK6, APOH, FKBP10, MAT1A, SNTB1, DHRS2, LAMB1, SERPIND1,
SLC22A1, FGL1, NID1, HP, PEG3, SERPINA1, HPX, KDR, C4A, CYP2C9, APOA2, SLC39A7, TM4SF5, MST1, IGFBP1, ITGA1, SERPINA11, COL27A1, NOMO2, SERPINF1, ITIH1, UGT2B27P, PCP4, SLC39A14, APOB,
CPB2, C4B_2, RBP4, AGT, SEMA4G, SMLR1, ORM2, ADH1A, ABCC6, ITIH4, UGT2B7, CD93, FMO5, CYP2C8, PTPRM, APOC2, HDLBP, MLXIPL, ARG1, C4B, FGB, PROC, COL4A1, C5, ABCG5,
PXDN, CFHR5, CA8, SLC12A4, HGFAC, HNF4A, AHSG, COL18A1, ATRN, HSPG2, SPTBN1, ALB, C2, ACOX2, UGT2B10, ANGPTL8, ABCG8, FTCD, VTN, RP4-608O15.3, FGFR4, PCP2, GPC3, MATN3, MST1P2,
APOC3, ABCC2, ACSL4, MTND4P20, CP, SERPINF2, C8A, BAAT, APOA5, ITIH3, ORM1, ANGPTL3, SEC23A, FN1, SERPINA5, PLOD1, CPN1, NDST1, ADH6, PRODH2, F7, A1CF, HYAL1, ACSM2B, FLT1,
PAH, DLL4, CFB, PLVAP, ABCB4, CEMIP2, COL4A2, G6PC1, AGXT, BCL6B, F13B, HPR, F10, SAA4, C8B, ANG, RELN, UGT2B4, PIPOX, TFR2, ACSS3, NR0B2, NOMO1, MCAM, RRBP1
